# Cd4+ T Cell Naive (id:98)

Organism: Homo sapiens
Source: Enrichr library HuBMAP ASCT plus B augmented w RNAseq Coexpression
Set type: marker genes of a cell type
Resource: https://hubmapconsortium.github.io/ccf-asct-reporter/

Genes (99):
GRAP2, CD3D, TRAF3IP3, CD2, SH2D1A, IGHV1OR15-1, TRBV3-1, CTLA4, CCR7, CD3G, PTPRCAP, TRAV8-4, TRAT1, TRAV29DV5, TRDC, TRAV12-2, CD6, GZMB, PRF1, TRAV4, TBX21, GPR174, TRBV7-2, GNLY, TRAV8-3,
SLAMF1, TRBV9, CD48, ANTXRLP1, UBASH3A, TRBV18, TRAV26-1, TRBV10-3, SELL, TRAV21, TRBV5-4, SLAMF6, P2RY10, TRAC, TRBV4-1, TRAV2, LTB, SIRPG, TRBV6-1, CD40LG, ICOS, TRBV27, TRAV8-6, ITK, LEF1,
TIGIT, KLRB1, CD52, RHOH, TRBV2, NKG7, TRAV19, TRBV20-1, TRBV5-1, TRAV13-1, CD8B, TRBV6-2, CD5, CD247, GZMM, ZAP70, CD3E, SIT1, TRBV7-8, THEMIS, GZMH, GZMK, TRAV13-2, TRBV5-6, TRBV7-9,
TRBC1, IL2RB, TRAV12-3, TRBV19, GPR171, CXCR3, TRAV9-2, TBC1D10C, LCK, TRBV6-5, CD96, CD28, NCR3, TRBV29-1, GZMA, TRAV17, TRBC2, TRAV8-2, FCMR, IL2RG, TRAV12-1, PYHIN1, TRAV14DV4, CXorf65
